Organism: Mus musculus
Source: Enrichr library MGI Mammalian Phenotype 2017
Set type: genes associated with a phenotype

Genes (16):
- Tlr6 (toll-like receptor 6)
- Stx11 (syntaxin 11)
- C3 (complement component 3)
- Cd36 (CD36 molecule)
- Apoe (apolipoprotein E)
- Inpp5d (inositol polyphosphate-5-phosphatase D)
- Crh (corticotropin releasing hormone)
- Nbn (nibrin)
- Tnfsf4 (tumor necrosis factor (ligand) superfamily, member 4)
- Sell (selectin, lymphocyte)
- Orai1 (ORAI calcium release-activated calcium modulator 1)
- Il2rg (interleukin 2 receptor, gamma chain)
- Relb (Relb proto-oncogene, NFKB subunit)
- Tnfrsf21 (tumor necrosis factor receptor superfamily, member 21)
- Plau (plasminogen activator, urokinase)
- Myd88 (myeloid differentiation primary response gene 88)

Gene list: MP:0002421 abnormal cell-mediated immunity
